# hsa-miR-4272

Organism: Homo sapiens
Source: Harmonizome dataset TargetScan Predicted Nonconserved microRNA Targets
Set type: microRNA
Association: target gene-microRNA associations predicted using nonconserved miRNA seed sequences
Measurement: association by computational motif search

Genes (508):
ADH5, KIAA0930, ZSCAN4, PNO1, HLF, TRIM38, FANCE, PTGER3, NOC3L, SUMO1, PDS5B, PSAT1, SEC16A, BBS10, HSD17B12, P2RY10, FOLH1, BRWD1, SASH1, ANKRD20A4P, ANKRD20A1, ANKRD20A3P, ANKRD20A2P, STRN3, TEX11,
COL21A1, ZSWIM2, NRG1, MEP1A, LARP1B, HAT1, MAP1LC3B, POLK, C3AR1, FOLH1B, PRPSAP1, C17orf100, KMO, GSPT2, ABCB5, CRH, ZNF354C, LRRC4, GET1, MFSD8, MPDU1, EGLN3, MRPS18C, ANKRA2, ADIPOQ,
CENPQ, ZEB1, PDE4D, DNAJB14, OLR1, PURG, CD226, HIVEP1, SPOCK3, HYKK, PCLO, RAD17, SNX18, SMYD1, PLEK2, SMIM17, MASP1, EFHC2, MCCC1, FRMD3, SUMF1, MCM3, ATP6V0A1, CLECL1, CREG1,
TMEM209, MRPS10, VTA1, FPR3, LRCH2, JMJD7, ZNF536, VMA22, SMNDC1, CYP20A1, KLHL29, TLR4, ZNF26, TMEM38B, UCHL5, TM9SF1, IRAK3, GPBP1L1, RCHY1, SNRNP35, KRT6B, CACNA1A, DUSP23, TYRP1, FAM149A,
TOR1AIP2, RIPK1, CCSER1, ZNF48, GIMAP8, LMO7, ZNF134, IGSF1, MAP3K20, SPATA22, APC, SMAD2, DCAF10, NEK2, FAM76B, FMN2, NEUROD6, FAM241A, C16orf89, SAP18, C22orf39, ZNF614, PGAP1, RSL1D1, LRRC19,
CTR9, SRP54, KLHL9, SLC37A3, TRIM58, SYAP1, MS4A6A, TCF24, NEK1, GOLGA4, FKBP9, SYF2, TMEM87B, CENPL, DCAF4L2, NAT2, ACTB, LURAP1L, ISOC1, PCDH11Y, GCNT1, NUCKS1, PRELID1, WDR35, RECK,
TMX4, CFAP126, PCDH11X, BRD4, PELI1, PIRT, IL2, SAXO2, LRRC40, DTNA, PTCD2, CASP2, CCDC90B, USP53, AKAP5, FAM89A, GNAT1, ZNF33B, TP53BP1, HNRNPH2, CHRNB1, SMCO4, RO60, LOC100505549, SENP5,
VAMP3, TSC22D1, ZNF286B, CFL2, SUZ12, OR12D3, ZNF286A, PPRC1, PNKD, MRE11, PCDHGA11, EEF1AKMT2, UBE3D, NTHL1, PNPLA8, CD44, ZNF639, MTMR3, DEK, ACYP2, OTOR, ZNF626, MYH10, MALT1, ZMYM2,
SYNE1, FBXO22, CEP83, SPAG11B, FH, PACRG, ARMCX2, SYT11, COBLL1, ALMS1, EYS, SLC25A3, AKR7A2, SMTNL2, SYT15, CENPE, DCN, ERLIN1, NUP153, SOCS6, HSP90B1, PRR23B, RBM24, TIMMDC1, BMP3,
ZNF501, RNF213, PPP1R9A, SLC10A7, C5orf22, AGA, AHRR, NRBP2, TRIM47, USP8, MIPOL1, RFC3, CHST9, GUCY1B1, ASPH, EFHB, BCL7B, DNAJC24, PLS3, UBE2Q2, DCAF16, CA3, UBE2K, CDK9, PEX5L,
CDC14A, TMEM263, CA7, OR51E2, NAA16, SRD5A1, MOB4, TLNRD1, PJA2, OTUD5, NRAS, PAM, ARHGAP11A, FAM90A1, GPR148, GPR83, TMEM203, TMEM68, ZNF568, PLPP5, PRKCQ, TRIM26, CDX2, CRLF3, FAM227A,
RCC2, RBBP7, ATP6V1C1, HSPE1-MOB4, STAM2, DDHD2, LUZP4, TMEM132D, DOCK10, COL15A1, DSC3, SERPINE1, SLC10A4, GINS4, ERMAP, CD200, TLE1, SERTAD2, CD1A, LRP11, IFNA14, IFNA16, MTMR10, ADI1, GOLPH3,
SEMA3C, IFNA7, RNF11, DNAJC6, KLRF1, MGAT4A, SLC30A9, SLC10A2, TAF5L, MCOLN1, RASL11B, BMAL1, LAMP3, MSR1, FGFR1OP2, RHOT1, CBX5, KDM2B, ESD, TPR, ZNF761, PIKFYVE, DAB2, SP4, ENTPD7,
CLXN, HYCC1, ZNF493, RBMX, GYPA, CROT, ANKRD7, PCNP, SLC35F6, SNX1, SASS6, WIF1, CPD, KLHL15, NELL2, STK17A, TMX3, SRI, GABPB1, RHOBTB1, TMEM202, LCMT2, RDH10, CTAGE1, CRACR2A,
ANKIB1, MYO3B, CREBL2, OSBPL3, LSM7, GDE1, SGO2, PDLIM5, ELAC2, ZNF84, ERLIN2, HPS5, ARID1B, GBP4, BIRC3, POLR1H, RNF170, NYAP2, OCLN, ZIC4, ZCRB1, PTEN, CMTM4, MRPL9, MINAR1,
SEC22C, MRPS23, EID2B, CD24, PHTF2, ACE2, OOSP2, SMC6, UFL1, TMOD1, RPS6KB1, FBXL22, TBC1D9, SHPRH, PABPC4L, NUTM1, ZYG11B, HNRNPLL, FMN1, DOCK4, NUDCD1, KIF11, C1orf115, PRR23C, PPIP5K2,
MPP7, KDELR3, EZH2, TARP, NFE2L2, CCDC34, R3HDML, MED12L, EPM2AIP1, CYP1B1, GPNMB, DLG1, SMIM8, TNFSF4, ZNF528, MCCC2, ZNF845, TRIM44, DSG2, SH3RF1, MYB, LRRTM3, EPHA7, L3MBTL3, TNKS2,
RAB3IP, FOS, ERO1A, MACC1, SLC25A46, PPM1B, GLS, LCA5, FHIP2A, SEMA3F, GOLPH3L, TRDMT1, NXPE3, TIMCC, ANGPTL2, TRPM7, PCDHB13, DDAH1, CABLES1, UVRAG, ODR4, KRIT1, LSM8, RAPGEF4, ERBIN,
SLC17A6, CLCC1, IFIT5, TGDS, PRRC1, KCNJ2, CDIN1, SEPTIN10, CLUL1, IFNA17, COX6C, ZFP37, TRAF6, MRGPRX2, TRIM55, ZMAT1, MAK16, CCN4, TBXT, BECN1, IFNA4, DIAPH3, TAF7L, HSDL2, FYTTD1,
C1GALT1, ADORA3, CNOT4, ATP4B, NAT1, NR2E3, ID2, YPEL5, GAGE1, PATL2, LRRC2, SYS1, LDB2, ZNF560, ITGB1, EIF5A2, MET, MAGEA4, TECPR2, MAPKAPK5, CFAP65, MBOAT1, BMPER, IFNA21, ABCB10,
SLC25A40, DCK, PLCB1, NAP1L1, COMMD6, CTSV, UBA3, ADAT2

Link: http://www.targetscan.org/cgi-bin/targetscan/vert_70/targetscan.cgi?mirg=hsa-miR-4272
